Organism: Danio rerio
Source: Gene Ontology annotations
Aspect: molecular function
Evidence codes: IBA biological aspect of ancestor; IDA direct assay; IEA electronic annotation; ISS sequence or structural similarity

Genes annotated directly (7):
- hdhd2 (haloacid dehalogenase like hydrolase domain containing 2): enables, IEA; IBA
- lhpp: enables, IEA; IBA
- nudt1 (nudix (nucleoside diphosphate linked moiety X)-type motif 1): enables, IDA PMID:32144205
- ptena: enables, IDA PMID:19515017; IEA
- pxylp1: enables, ISS; IBA
- sacm1la: enables, IEA; ISS
- sacm1lb: enables, IEA; ISS

Genes annotated directly: enables, IEA (39):
- alp3
- alpi.2
- alpl
- ctdnep1a
- ctdnep1b
- ctdsp1
- ctdspl2a
- ctdspl2b
- ctdspl3
- ctdspla
- ctdsplb
- dusp26
- dusp29
- fig4a (FIG4 phosphoinositide 5-phosphatase a)
- inpp5a (inositol polyphosphate-5-phosphatase A)
- inpp5b (inositol polyphosphate-5-phosphatase B)
- inpp5d (inositol polyphosphate-5-phosphatase D)
- inpp5e (inositol polyphosphate-5-phosphatase E)
- inpp5f (inositol polyphosphate-5-phosphatase F)
- inpp5ja (inositol polyphosphate-5-phosphatase Ja)
- inpp5jb (inositol polyphosphate-5-phosphatase Jb)
- inpp5ka (inositol polyphosphate-5-phosphatase Ka)
- inpp5kb (inositol polyphosphate-5-phosphatase Kb)
- inpp5l (inositol polyphosphate-5-phosphatase L)
- inppl1a
- inppl1b (inositol polyphosphate phosphatase-like 1b)
- mdp1
- ocrl (OCRL inositol polyphosphate-5-phosphatase)
- pgp
- phospho1
- ptenb
- pudp (pseudouridine 5'-phosphatase)
- si:ch211-203d1.3 (si:ch211-203d1.3)
- si:ch211-223p8.8 (si:ch211-223p8.8)
- ssh1a
- ssh1b
- ssh2a
- ssh2b
- synj1 (synaptojanin 1)

Genes annotated directly: enables, IBA (4):
zgc:77752, dcph1, ptpdc1a, pank4

Further genes annotated to more specific terms (193):
acp1, angel2, bpnt1, bpnt2, ca16b, cdc14aa, cdc14ab, cdc14b, cdc25b, cdc25d, cdkn3, cpped1, dnajc6, dusp1, dusp10, dusp11, dusp13a, dusp16, dusp19a, dusp19b, dusp22a, dusp22b, dusp28, dusp3a, dusp5,
dusp7, dusp8b, enoph1, epm2a, eya1, eya4, g6pc1a.1, g6pc1a.2, g6pc1b, g6pc3, gak, hddc2, ilkap, inpp1, inpp4aa, inpp4ab, inpp4b, lpin1a, lpin1b, lpin2, mtm1, mtmr14, mtmr1a, mtmr1b, mtmr2,
mtmr3, mtmr4, mtmr7a, mtmr7b, mtmr8, nanp, nt5c1aa, nt5c1ab, nt5c1bb, nt5c2a, nt5c2b, nt5c3a, nt5e, nt5m, pald1a, pdp2, pfkfb1, pfkfb2b, pfkfb4b, pgam5, phlpp1, phlpp2, pip4p1a, pip4p1b, pip4p2,
plpp1a, plpp1b, plpp2a, plpp2b, plpp3, plpp4, plpp5, plpp6, plppr1, plppr2b, plppr3a, plppr3b, plppr4a, plppr4b, plppr5a, pnkp, ppef1, ppef2a, ppef2b, ppm1aa, ppm1ab, ppm1bb, ppm1e, ppm1f, ppm1g,
ppm1h, ppm1j, ppm1ka, ppm1kb, ppm1lb, ppm1na, ppp1cb, ppp1cbl, ppp1cc, ppp1r3da, ppp2cab, ppp2r1ba, ppp3ca, ppp3cb, ppp3cca, ppp3ccb, ppp4ca, ppp4cb, ppp5c, pptc7a, pptc7b, ptp4a1, ptp4a3b, ptpdc1b, ptpmt1,
ptpn1, ptpn12, ptpn13, ptpn18, ptpn20, ptpn21, ptpn22, ptpn23a, ptpn2a, ptpn3, ptpn4a, ptpn4b, ptpn5, ptpn6, ptpn9a, ptpn9b, ptpra, ptprb, ptprbl, ptprc, ptprda, ptprdb, ptprea, ptpreb, ptprfa,
ptprfb, ptprh, ptprjb.1, ptprjb.2, ptprk, ptprn2, ptprna, ptprnb, ptpro, ptprq, ptprr, ptprsa, ptprsb, ptprt, ptprua, ptprub, ptprz1a, ptprz1b, rngtt, rpap2, sgpp1a, sgpp1b, si:ch1073-184j22.2, si:ch1073-391i24.1, si:ch211-195b15.8,
si:dkey-175m17.7, si:dkey-96f10.1, ssu72, styxl2, tab1, tigara, tigarb, tns1a, tns1b, tns2a, tns2b, tns3.2, ubash3ba, ubash3bb, ublcp1, wu:fc97h11, zgc:123305, zgc:158345

GO term: phosphatase activity
Catalysis of the hydrolysis of a phosphoric monoester, releasing a phosphate.
Identifier: GO:0016791
Synonyms: phosphoric monoester hydrolase activity
Parent terms: is a phosphoric ester hydrolase activity
Child terms with annotated genes: acid phosphatase activity (2); alkaline phosphatase activity (3); polynucleotide 5'-phosphatase activity (2); phosphoprotein phosphatase activity (157); nucleotidase activity (12); phosphatidylglycerophosphatase activity (1); phosphoglycolate phosphatase activity (1); carbohydrate phosphatase activity (11); lipid phosphatase activity (23); sn-glycerol 3-phosphatase activity (1); acireductone synthase activity (1); polynucleotide 3'-phosphatase activity (1); N-acylneuraminate-9-phosphatase activity (1); lysophosphatidic acid phosphatase activity (1); phosphocholine phosphatase activity (1); phosphoethanolamine phosphatase activity (1); inositol phosphate phosphatase activity (18); phosphatidylinositol phosphate phosphatase activity (32); fructose-1-phosphatase activity (1); RNA 2',3'-cyclic phosphatase activity (1); pseudouridine 5'-phosphatase activity (1)
